Organism: Mus musculus
Source: Enrichr library MGI Mammalian Phenotype 2017
Set type: genes associated with a phenotype

Genes (18):
Rapgef2, Zfp568, Fam20b, Cdkn1c, Trim28, Mapk7, Wnt5a, Rspo2, Nckap1, Smad5, Foxp4, Ovol2, Cyp26a1, Tbx6, Crb2, Mcm4, Nodal, Vangl2

Set: MP:0003119 abnormal digestive system development
